TCA cycle
Rattus norvegicus, Wikipathways, Enrichment Map gene sets

Identifier: WP347

Genes (21):
- Aco2 (aconitase 2)
- Afdn (afadin, adherens junction formation factor)
- Dld (dihydrolipoamide dehydrogenase)
- Fh (fumarate hydratase)
- Idh3b (isocitrate dehydrogenase (NAD(+)) 3 non-catalytic subunit beta)
- Mdh1 (malate dehydrogenase 1)
- Mdh2 (malate dehydrogenase 2)
- Ogdh (oxoglutarate dehydrogenase)
- Pc (pyruvate carboxylase)
- Pdha1 (pyruvate dehydrogenase E1 subunit alpha 1)
- Pdhb (pyruvate dehydrogenase E1 subunit beta)
- Pdhx (pyruvate dehydrogenase complex, component X)
- Pdk2 (pyruvate dehydrogenase kinase 2)
- Pdk3 (pyruvate dehydrogenase kinase 3)
- Pdk4 (pyruvate dehydrogenase kinase 4)
- Sdha (succinate dehydrogenase complex flavoprotein subunit A)
- Sdhb (succinate dehydrogenase complex iron sulfur subunit B)
- Sdhc (succinate dehydrogenase complex subunit C)
- Sucla2 (succinate-CoA ligase ADP-forming subunit beta)
- Suclg1 (succinate-CoA ligase GDP/ADP-forming subunit alpha)
- Suclg2 (succinate-CoA ligase GDP-forming subunit beta)
